microRNA set: Acap2
Species: Mus musculus
Database: miEAA, miRTarBase mature

microRNAs (4):
mmu-miR-17-5p, mmu-miR-223-3p, mmu-miR-30e-5p, mmu-miR-340-5p
